Organism: Candida albicans SC5314
Source: Gene Ontology annotations
Aspect: molecular function
Evidence codes: IBA biological aspect of ancestor; IDA direct assay; ISS sequence or structural similarity

Genes annotated directly (2):
- NIK1 (Nik1p): enables, IDA PMID:10572127; ISS PMID:9493379; IBA
- SLN1 (Sln1p): enables, IDA PMID:10572127; ISS PMID:9493379

Further genes annotated to more specific terms (1):
- CHK1 (Chk1p)

GO term: protein histidine kinase activity
Catalysis of the reaction: ATP + protein L-histidine = ADP + protein phospho-L-histidine.
Identifier: GO:0004673
Synonyms: histidine kinase activity; protein-histidine kinase activity
Parent terms: is a protein kinase activity; is a phosphotransferase activity, nitrogenous group as acceptor
Child terms with annotated genes: phosphorelay sensor kinase activity (3)
